Organism: Homo sapiens
Source: Harmonizome dataset GeneRIF Biological Term Annotations
Set type: biological term
Association: gene-biological term associations from literature-supported statements describing functions of genes
Measurement: association by literature curation

Genes (194):
ABCA1 ABCB1 ABCB11 ABCG8 ACE ACP1 ADA ADCY5 ADH1B ADIPOQ ADIPOR2 ADRB2 AIF1 AKT1 AKT2 ALDH2 ANGPTL8 AOC3 APLN APOA1 APOA4 APOA5 APOB APOC3 APOE
APOM AVP BACE2 BDNF BGLAP BMP4 CAPN10 CCK CD36 CDKAL1 CETP CIDEC CNR1 CPT1A CRP CRY2 CYP4A11 CYP7A1 CYP8B1 DBH DIO2 DPP4 EDN1 ENHO ENPP1
ENTPD1 ESR1 F7 FABP2 FABP4 FASN FGB FGF19 FGF21 FHL1 FNDC5 FOXA2 FOXO1 FTO G0S2 G6PC1 G6PC2 GAD2 GAST GCG GCGR GCK GCKR GGT2P GH1
GHRL GIP GJA4 GLIS3 GNAS GPT GPT2 GYS2 HADHA HBA1 HKDC1 HMGCR HNF4A HSPA1B HTR2C IAPP IGF1 IGF1R IGFBP1 IGFBP3 IL10 IL18 IL1B IL6 INPPL1
INS INSIG2 INSR IRS1 IRS2 ITGA1 KANK1 KCNA3 KISS1 LEP LEPR LGALS2 LIPC LIPE LMNA LPL LTF MEN1 MIF MLN MMP9 MTHFR MTNR1B NAMPT NEWENTRY
NFE2L2 NNT NOS2 NPPB NPY NR1H4 NUCB2 OXT PARD6A PCK2 PCSK9 PDK1 PDK3 PDK4 PER3 PIK3R1 PNPLA2 PNPLA3 PON1 PPARA PPARD PPARG PPARGC1A PPY PRKCD
PRMT5 PROX1 PTHLH PTPN1 PTPRA PYY RAPGEF4 RARRES2 RBP4 RORA S100B SCARB1 SELENOP SERPINA6 SERPINE1 SERPINF1 SHBG SIRT1 SIRT4 SIRT6 SLC12A3 SLC2A1 SLC5A2 SLC6A4 SLCO1B1
SPP1 SST STAT5B SULF2 TALDO1 TCF7L2 TGM2 TLR2 TLR4 TNF TNFSF11 TPI1 TRIB3 UBE2E2 UCP3 UGT1A1 UGT2B15 VDR VWF

Set: fasting
Abstaining from food. (Experimental Factor Ontology, EFO_0002756)
